GO term: mitotic spindle formation (spindle phase two)
Species: Aspergillus nidulans FGSC A4
Database: Gene Ontology annotations
Description: The spindle organization process in which the spindle is maintained at a constant length during mitotic metaphase.
Identifier: GO:0140641
Synonyms: metaphase spindle stability; metaphase spindle stabilization
Parent terms: is a mitotic spindle assembly
Aspect: biological process
Evidence codes: IEA electronic annotation

Genes annotated directly (1):
- klpA: involved in, IEA
